Organism: Homo sapiens
Source: GenCC gene-disease validity submissions

Genes (1):
- FMO3 (flavin containing dimethylaniline monoxygenase 3): strong (autosomal recessive, Labcorp Genetics (formerly Invitae)) PMID:20301282; supportive (autosomal recessive, Orphanet) PMID:19321370 PMID:20301282; strong (autosomal recessive, PanelApp Australia) PMID:28649550 PMID:31240165

Disease: severe primary trimethylaminuria
Identifier: MONDO:0018767
